PD135779
Homo sapiens, Probes & Drugs

Targets (4):
- F2 (coagulation factor II, thrombin): biochemical pActivity 5.37
- PLAT (plasminogen activator, tissue type): biochemical pActivity 5.47
- PLAU (plasminogen activator, urokinase): covalent; biochemical pActivity 8.82
- PLG (plasminogen): biochemical pActivity 5.81
